# galactolipase activity

Organism: Gallus gallus
Source: Gene Ontology annotations
Aspect: molecular function
Evidence codes: IEA electronic annotation

Catalysis of the reaction: a 1,2-diacyl-3-O-(beta-D-galactosyl)-sn-glycerol + 2 H2O = 3-beta-D-galactosyl-sn-glycerol + 2 a fatty acid + 2 H+.

Genes annotated directly (1):
- PNLIPRP1 (pancreatic lipase related protein 1): enables, IEA

Identifier: GO:0047714
Parent terms: is a lipase activity; is a carboxylic ester hydrolase activity
